Organism: Homo sapiens
Source: ChEA3, ARCHS4 co-expression library
Content: the 300 genes whose expression follows the factor's most closely across public RNA-seq samples

Co-expressed genes (300):
OR6C74, OR1B1, OR9I1, PPP1R10P1, GLB1L2, PIGQP1, NPBWR1, OR2T7, CLDN25, KRT8P50, FEM1AP3, H2AC11, GAPDHS, OVOL2, QTRT1, SFTPA3P, PNPT1, MROH2B, MAGEB6B, PPP3R2, TBC1D21, USP17L23, IGKV3OR2-5, KCND3, PRSS50,
ZWILCH, OR1Q1, SLC9A3P2, AJAP1, FAM90A23, CA5A, ZNF506, OR10G6, ZBTB8B, FAM221A, RPS6KA5, SLC35E3, FGFR1OP2P1, WTIP, ZNF556, ZNF850, KCNC1, AQP7P5, MCF2L2, CCDC122, COX6CP11, GEMIN6, SRGAP3, ZNF793, TSLIG3C,
CNKSR3, ACBD7, HERC2P8, TMPPE, ORC4, HERC2P5, HNRNPA1P54, ZNF554, CRHR1, TRIM73, CYSLTR1, WDPCP, AVL9, CCDC125, ZBTB8A, ZNF445, ACOT11, OPHN1, C2CD3, SHISA9, PKD1L2, KIR3DX1, NPFFR1, TMEM212, LRRC57,
PCDHA4, NMNAT1, MPV17L, TCEANC2, ZNF366, KPNA5, ZNF713, C5AR2, ZNF891, CBL, ZNF774, KRT125P, PRMT8, CRPPA, METTL21A, ZNF670-ZNF695, DEFB118, ZNF26, HTN1, ASB3, TMEM192, OLA1P3, PEX26, MGAT4C, ZNF716,
SGO1P1, GTF2IRD2, IGHV3-79, HCAR1, TLCD2, AP4S1, RASGRP3, ABCC9, ARMC10, SLC9A4, DISP2, TOGARAM2, ZNF382, TRIM72, ADAMTSL3, SLC27A5, TRIM80P, TCF23, CFAP69, PSPN, XKR9, RASEF, HELB, TMEM266, ORC6,
ZKSCAN3, PCDHGA6, USP17L22, ZNF431, ZNF8, ZNF814, ZNF70, GOSR1, CYB5R5, FAM228B, TMEM182, INO80C, S100PBP, SPC25, LCN15, GADL1, CFAP54, XPNPEP3, ZNF665, MOGAT3, FOXK2, REXO1L1P, DPY19L2P2, INTU, RPAP2,
KRT41P, EBPL, PRR19, DHODH, ZACN, AP1M1, ANKS4B, ABCA9, CDHR4, B4GALNT2, WNT4, RILPL1, CATSPERG, FRK, SULT1B1, TBC1D8B, EFCAB11, SLC25A16, PDE4C, MPLKIP, MYLK3, CLN5, SPATA6L, ATP1A4, OR7D2,
EFCAB12, BCAS4, OLA1P2, MTND4P10, MORN3, MIPOL1, L2HGDH, ZNF562, KRTAP4-4, KCNG4, PPP5D1P, PCDHB1, GALR1, TAS2R16, KIAA1328, RILPL2, SLC14A2, OPA3, ZNF674, SH2D3A, HINFP, ADAMTS4, OR1L3, ZNF383, MRPS17P1,
CHRNA7, INGX, COL28A1, NSRP1, MTO1, ZNF519, NANOG, ODF2L, ZNF785, ASPA, GABPB2, PGBD4, CCDC169, TTC7B, TCAF2, IGHV3-76, METTL2B, NEK5, SLC28A2, FGF13, LHFPL5, ASTN2, FBXO48, FAM227A, KCNE4,
RNFT2, KCNV1, DLEU1, TSSC2, CLN3, SLC36A2, KIF6, IGKV2D-38, SPINK9, DAPK2, TMC2, PXMP4, ADGRD2, SFXN2, TEX9, GJC1, PIGL, TSPAN10, ZNF844, CNR2, FSIP2, ZNF471, USP8, CCDC30, OR7E94P,
DAND5, ATXN3, GGT5, CFAP92, FBXO15, ZNF320, ZNF283, ZNF675, SPRYD4, SPIRE2, PAAF1, PLEKHM3, MTND4P30, ZBTB25, STK33, AKR1B15, CA5B, ARHGAP25, IGFL4, CENPK, SBF2, CEACAM22P, NANOS1, IDO2, GLB1L3,
TAF8, ZNF273, ZNF526, SLC60A2, GTF2IP7, AGO3, WHAMMP3, CMC2, ADAM32, KLHL33, NEDD4, HYKK, SCAND2P, TPH2, APH1A, ZNF829, KCNB1, FOXL2NB, ZNF726, RDH13, SPACA6, ATP10B, WFDC1, IZUMO2, SZRD1

Transcription factor: ZNF788P (zinc finger family member 788, pseudogene)
